Transcription factor: MSN2 (stress-responsive transcriptional activator MSN2)
Organism: Saccharomyces cerevisiae
Source: TFLink, small- and large-scale evidence

Targets (2742):
AAC1, AAC3, AAD16, AAD4, AAD6, AAH1, AAP1, AAR2, AAT1, AAT2, ABF2, ABM1, ABZ1, ABZ2, ACA1, ACB1, ACC1, ACH1, ACK1, ACM1, ACO1, ACO2, ACP1, ACS1, ACS2,
ACT1, ADA2, ADD37, ADE1, ADE12, ADE16, ADE17, ADE3, ADE5, ADE6, ADH1, ADH2, ADH3, ADH4, ADH5, ADH6, ADI1, ADK1, ADO1, ADP1, ADR1, ADY2, ADY4, AEP3, AFG1,
AFG3, AFR1, AFT1, AFT2, AGA1, AGA2, AGE1, AGP1, AGP2, AGX1, AHA1, AHP1, AHT1, AI1, AI2, AI5_BETA, AIM10, AIM11, AIM14, AIM17, AIM19, AIM20, AIM26, AIM29, AIM32,
AIM33, AIM34, AIM36, AIM39, AIM41, AIM45, AIM46, AKL1, ALA1, ALB1, ALD2, ALD3, ALD4, ALD5, ALD6, ALF1, ALG12, ALG13, ALG7, ALK1, ALO1, ALR1, ALT1, ALT2, AMD1,
AMD2, AMN1, AMS1, ANB1, ANP1, ANR2, APA1, APC1, APC2, APC9, APD1, APE1, APE2, APE3, API2, APJ1, APL4, APL6, APP1, APQ12, APS1, APS2, APS3, APT2, AQR1,
AQY1, AQY2, ARA1, ARA2, ARB1, ARC1, ARE1, ARE2, ARF2, ARG1, ARG3, ARG4, ARG7, ARG80, ARI1, ARK1, ARL3, ARN1, ARO1, ARO10, ARO2, ARO3, ARO4, ARO7, ARO8,
ARO9, ARP2, ARP3, ARP4, ARP9, ART5, ARX1, ASA1, ASC1, ASF1, ASH1, ASI1, ASI2, ASI3, ASK1, ASK10, ASM4, ASN1, ASN2, ASP3-1, ASP3-2, ASP3-3, ASP3-4, ATC1, ATE1,
ATF1, ATF2, ATG1, ATG14, ATG15, ATG17, ATG18, ATG19, ATG3, ATG31, ATG33, ATG39, ATG41, ATG5, ATG8, ATH1, ATO2, ATO3, ATP1, ATP11, ATP12, ATP14, ATP15, ATP2, ATP20,
ATP23, ATP4, ATP7, ATP8, ATR1, ATX1, AUR1, AUS1, AVT1, AVT2, AVT3, AVT6, AYR1, AZF1, BAG7, BAP2, BAP3, BAR1, BAS1, BAT1, BAT2, BBC1, BBP1, BCH2, BCK1,
BCS1, BCY1, BDF1, BDH1, BDH2, BDS1, BEM2, BEM3, BER1, BET4, BFR2, BI2, BIK1, BIO2, BIO3, BIO4, BIO5, BLI1, BMH1, BMH2, BMT5, BMT6, BNA1, BNA2, BNA4,
BNA7, BNI4, BOP2, BOP3, BOR1, BOS1, BRE1, BRE4, BRP1, BRX1, BSC1, BSC5, BSD2, BSP1, BST1, BTN2, BTS1, BUB3, BUD2, BUD20, BUD22, BUD27, BUD31, BUD4, BUD9,
BUL1, BUL2, BUR2, BUR6, BXI1, CAB1, CAB2, CAB5, CAC2, CAF120, CAF20, CAF40, CAK1, CAM1, CAN1, CAP1, CAP2, CAR1, CAR2, CAT2, CAT8, CAX4, CBC2, CBF2, CBF5,
CBP2, CBP3, CBP6, CBS2, CBT1, CCA1, CCC1, CCC2, CCL1, CCM1, CCP1, CCS1, CCT6, CCW12, CCW14, CCW22, CDA1, CDC11, CDC14, CDC19, CDC20, CDC21, CDC24, CDC26, CDC31,
CDC33, CDC34, CDC40, CDC42, CDC45, CDC48, CDC53, CDC55, CDC6, CDC60, CDS1, CEM1, CET1, CGR1, CHA1, CHC1, CHO1, CHO2, CHS1, CHS2, CIC1, CIK1, CIN1, CIN2, CIN4,
CIN5, CIS3, CIT1, CIT2, CIT3, CKA2, CKS1, CLB1, CLB2, CLB5, CLB6, CLD1, CLN1, CLN2, CLN3, CLU1, CMC4, CMK1, CMP2, CNB1, CNL1, COA2, COA3, COA4, COA6,
COG2, COG8, COP1, COQ1, COQ2, COQ3, COQ4, COQ6, COR1, COS12, COS7, COS8, COX11, COX15, COX17, COX18, COX20, COX23, COX4, COX5A, COX5B, COX7, COX9, CPA1, CPA2,
CPR1, CPR4, CPR6, CPR8, CPS1, CPT1, CQD2, CRC1, CRG1, CRH1, CRM1, CRP1, CRR1, CRS5, CRZ1, CSE2, CSH1, CSI2, CSM1, CSM4, CSR1, CSR2, CST9, CTA1, CTF13,
CTF18, CTF19, CTH1, CTK2, CTL1, CTP1, CTR1, CTR2, CTR3, CTR86, CTS1, CTT1, CUE2, CUE4, CUE5, CUP1-1, CUP1-2, CUP2, CUP9, CUS1, CUZ1, CWC23, CWC24, CWC27, CWH43,
CWP1, CWP2, CYB2, CYB5, CYC1, CYC2, CYC3, CYC7, CYC8, CYK3, CYM1, CYR1, CYS3, CYS4, CYT1, CYT2, DAD1, DAD2, DAK1, DAK2, DAL1, DAL3, DAL4, DAL80, DAN4,
DAP1, DAS1, DBP1, DBP2, DBP3, DBP9, DBR1, DCI1, DCP1, DCP2, DCS1, DCS2, DCV1, DDI1, DDI3, DDP1, DDR2, DDR48, DED1, DEF1, DEG1, DER1, DFG5, DFR1, DGA1,
DHR2, DIA1, DIA3, DIC1, DID4, DIF1, DIG1, DIG2, DIM1, DIP2, DIP5, DIS3, DIT1, DJP1, DLD1, DLD3, DLS1, DMA2, DMC1, DML1, DNF2, DNF3, DOA1, DOA4, DOC1,
DOG2, DOM34, DON1, DOS2, DOT5, DOT6, DPH2, DPH6, DPL1, DPS1, DRE2, DRS1, DSE1, DSE2, DSE4, DSF1, DSK2, DSN1, DSS4, DTD1, DUN1, DUR1, DUR3, DUS3, DUS4,
DXO1, DYN1, DYN3, EAF3, EAF7, EAR1, EBP2, ECI1, ECL1, ECM1, ECM12, ECM13, ECM15, ECM16, ECM21, ECM23, ECM27, ECM29, ECM3, ECM33, ECM38, ECM4, ECM5, ECM8, ECT1,
EDC3, EDE1, EDS1, EEB1, EFB1, EFG1, EFM2, EFM3, EFT1, EGD2, EGT2, EHD3, EHT1, EIS1, ELA1, ELO1, ELO2, ELO3, ELP3, ELP4, ELP6, EMC4, EMG1, EMI1, EMI2,
EMP46, EMP70, EMW1, ENA1, ENA2, ENA5, ENO1, ENO2, ENP1, ENP2, ENT2, ENT5, ENV11, ENV9, EPL1, EPT1, ERB1, ERG1, ERG10, ERG11, ERG13, ERG2, ERG20, ERG25, ERG26,
ERG27, ERG28, ERG3, ERG4, ERG5, ERG6, ERG8, ERG9, ERO1, ERP2, ERP3, ERR1, ERR2, ERR3, ERV14, ERV15, ERV2, ERV25, ERV29, ESBP6, ESF1, ESF2, EST1, EST3, ETR1,
ETT1, EUG1, EXG1, EXO5, FAA1, FAA2, FAA4, FAF1, FAP7, FAR1, FAR3, FAR8, FAS1, FAS2, FAT1, FBA1, FBP1, FBP26, FCF1, FCY1, FCY2, FCY21, FCY22, FDH1, FEN2,
FES1, FET3, FET4, FEX1, FIG4, FIS1, FIT1, FIT2, FIT3, FKS1, FKS3, FLC1, FLC2, FLO1, FLO10, FLO5, FLO9, FLR1, FMC1, FMN1, FMP10, FMP16, FMP23, FMP33, FMP40,
FMP45, FMP46, FMP48, FMP52, FMS1, FOL1, FOL2, FOX2, FPR1, FPR4, FPS1, FRD1, FRE1, FRE4, FRE6, FRE7, FRS2, FRT1, FRT2, FSF1, FSH1, FTH1, FTR1, FUB1, FUI1,
FUM1, FUN19, FUR1, FUR4, FUS1, FUS2, FUS3, FYV10, FYV6, FYV7, FZF1, GAB1, GAC1, GAD1, GAL1, GAL10, GAL11, GAL2, GAL3, GAL7, GAP1, GAR1, GAS1, GAS3, GAT1,
GAT2, GCD6, GCG1, GCN1, GCN20, GCN3, GCN4, GCR1, GCV1, GCV2, GCY1, GDA1, GDB1, GDE1, GDH1, GDH2, GDH3, GDI1, GDS1, GEP3, GEX2, GFA1, GFD1, GGA1, GGC1,
GIC1, GIC2, GID7, GID8, GIM4, GIN4, GIP1, GIP2, GIP3, GIR2, GIS1, GIS2, GIS3, GIS4, GIT1, GLC3, GLC7, GLG1, GLK1, GLN1, GLN4, GLO1, GLO2, GLO4, GLT1,
GLY1, GMC1, GMC2, GND1, GND2, GNP1, GNT1, GOR1, GPA1, GPA2, GPB1, GPD1, GPD2, GPG1, GPH1, GPI1, GPI16, GPM1, GPM2, GPM3, GPN2, GPP1, GPP2, GPT2, GPX1,
GPX2, GRE1, GRE2, GRE3, GRH1, GRS2, GRX1, GRX2, GRX6, GRX7, GSC2, GSH1, GSP1, GSP2, GSY1, GSY2, GTB1, GTF1, GTO1, GTO3, GTR1, GTS1, GTT1, GTT2, GTT3,
GUA1, GUF1, GUP2, GUT2, GYL1, GYP5, GYP6, HAA1, HAC1, HAL5, HAP1, HAP3, HAP4, HAS1, HBN1, HBT1, HCA4, HCH1, HCM1, HCR1, HCS1, HDA3, HEF3, HEK2, HEL2,
HEM1, HEM12, HEM14, HEM15, HEM25, HEM3, HEM4, HER1, HER2, HES1, HFD1, HHF1, HHO1, HHT1, HHY1, HIF1, HIS1, HIS2, HIS3, HIS4, HIS5, HKR1, HLR1, HMG1, HMLALPHA1,
HMO1, HMRA1, HMRA2, HMS1, HMS2, HMT1, HMX1, HNM1, HNT1, HNT2, HNT3, HO, HOF1, HOG1, HOM2, HOM3, HOP1, HOR7, HOS3, HOT1, HOT13, HPA2, HPC2, HPF1, HPT1,
HRD1, HRD3, HRK1, HRP1, HRR25, HSC82, HSH49, HSL1, HSL7, HSP10, HSP104, HSP12, HSP150, HSP26, HSP30, HSP31, HSP32, HSP33, HSP42, HSP60, HSP78, HSP82, HST2, HSV2, HTA1,
HTA2, HTB1, HTB2, HTZ1, HUA1, HUG1, HUL4, HVG1, HXK1, HXK2, HXT1, HXT11, HXT12, HXT13, HXT14, HXT15, HXT16, HXT17, HXT2, HXT3, HXT4, HXT5, HXT6, HXT7, HXT8,
HXT9, HYM1, HYP2, IBA57, ICL1, ICP55, ICS2, ICT1, ICY1, IDH1, IDH2, IDI1, IDP2, IDP3, IES1, IES5, IES6, IFM1, IGD1, ILM1, ILS1, ILV1, ILV2, ILV3, ILV5,
IMA2, IMA3, IMA4, IMA5, IMD2, IMD3, IMD4, IME1, IMG1, IMG2, IML2, IMP2, IMP2', IMP3, IMP4, INA17, INH1, INM1, INM2, INN1, INO1, INO2, INO80, INP2, IPI1,
IPI3, IPT1, IRA1, IRA2, IRC15, IRC18, IRC20, IRC23, IRC24, IRC4, IRC7, IRC8, ISA1, ISA2, ISD11, ISF1, ISM1, ISU1, ISU2, ISW1, ISW2, ITR1, ITR2, IXR1, IZH1,
IZH3, IZH4, JEM1, JEN1, JHD2, JID1, JIP4, JJJ2, JJJ3, JLP1, JSN1, KAE1, KAP123, KAP95, KAR2, KCC4, KDX1, KEG1, KEL3, KEX1, KGD1, KHA1, KIC1, KIN3, KIN4,
KIN82, KIP1, KIP3, KNH1, KNS1, KRE2, KRE33, KRE5, KRE6, KRI1, KRR1, KRS1, KSP1, KSS1, KTI12, KTR2, KTR5, KXD1, LAC1, LAG1, LAG2, LAM4, LAM5, LAP2, LAP3,
LAT1, LCB1, LCB3, LCL1, LCL2, LCP5, LDB16, LDB18, LDB7, LDS2, LEA1, LEE1, LEM3, LEU1, LEU2, LEU4, LEU9, LIA1, LIN1, LIP1, LOC1, LOT5, LPP1, LPX1, LRP1,
LSB1, LSB3, LSC2, LSM1, LSM4, LSM5, LSM6, LSM8, LSO2, LSP1, LST7, LST8, LTV1, LYS1, LYS12, LYS2, LYS20, LYS21, LYS4, LYS9, MAD1, MAE1, MAF1, MAG1, MAK11,
MAK16, MAK21, MAL11, MAL12, MAL31, MAL32, MAM3, MAS1, MAS2, MBA1, MBF1, MBR1, MCD1, MCD4, MCH2, MCH4, MCH5, MCK1, MCM1, MCM16, MCM3, MCM7, MCP1, MCR1, MCT1,
MDG1, MDH1, MDH2, MDH3, MDJ1, MDJ2, MDL2, MDM10, MDM20, MDM31, MDM32, MDM34, MDS3, MDV1, MDY2, MEF2, MEI4, MEP1, MEP2, MEP3, MET1, MET10, MET12, MET13, MET14,
MET16, MET17, MET18, MET2, MET28, MET3, MET30, MET31, MET4, MET5, MET6, MET8, MF(ALPHA)1, MFA1, MFA2, MFG1, MFM1, MGA1, MGE1, MGR1, MGR3, MHF1, MHP1, MHR1, MHT1,
MIA40, MIC10, MIC12, MIC19, MIC26, MID2, MIG2, MIG3, MIM1, MIP6, MIR1, MIS1, MIT1, MIX17, MIX23, MKC7, MLH2, MLS1, MMF1, MMP1, MMS2, MMS21, MMT1, MMT2, MNL1,
MNL2, MNN1, MNN10, MNN2, MNN4, MNN9, MNP1, MNR2, MNT3, MOD5, MOH1, MOT1, MOT2, MOT3, MPC2, MPC3, MPD1, MPM1, MPP10, MPT5, MRC1, MRD1, MRF1, MRH1, MRK1,
MRM1, MRP1, MRP13, MRP2, MRP20, MRP21, MRP4, MRP51, MRP8, MRPL1, MRPL11, MRPL15, MRPL16, MRPL17, MRPL19, MRPL20, MRPL22, MRPL24, MRPL27, MRPL28, MRPL3, MRPL35, MRPL36, MRPL4, MRPL51,
MRPL6, MRPL7, MRPL8, MRPL9, MRPS12, MRPS16, MRPS17, MRPS18, MRPS28, MRPS35, MRPS5, MRPS8, MRPS9, MRS3, MRS4, MRS6, MRT4, MRX1, MRX11, MRX6, MRX9, MSA1, MSB2, MSC1, MSC6,
MSE1, MSH2, MSH4, MSK1, MSL5, MSN2, MSN4, MSN5, MSO1, MSP1, MSR1, MSS1, MSS11, MSS116, MSS18, MSS51, MSY1, MTC2, MTC6, MTC7, MTD1, MTF1, MTG2, MTH1, MTL1,
MTO1, MTQ1, MTQ2, MTR10, MTR2, MTR4, MUB1, MUD1, MUD2, MUM3, MUP1, MUP3, MVB12, MVD1, MXR1, MYO2, MYO3, MYO4, NAF1, NAM2, NAM9, NAN1, NAR1, NAS2, NAS6,
NAT1, NAT4, NBL1, NBP1, NBP35, NCA2, NCA3, NCE102, NCE103, NCP1, NCR1, NDD1, NDE1, NDE2, NDI1, NDJ1, NDL1, NDT80, NEJ1, NEO1, NET1, NEW1, NFS1, NFU1, NGR1,
NHA1, NHP2, NIP1, NIP7, NIT1, NIT3, NKP1, NMA1, NMD2, NMD3, NMD4, NNF2, NNK1, NOB1, NOC2, NOC3, NOC4, NOG1, NOG2, NOP1, NOP12, NOP13, NOP14, NOP15, NOP19,
NOP2, NOP4, NOP53, NOP56, NOP58, NOP6, NOP7, NOT5, NPA3, NPL3, NPL4, NPR2, NPR3, NPT1, NPY1, NQM1, NRD1, NRG1, NRG2, NRK1, NRP1, NRT1, NSA1, NSA2, NSE1,
NSG2, NSL1, NSR1, NTE1, NTG1, NTH1, NUC1, NUD1, NUG1, NUM1, NUP100, NUP120, NUP170, NUP188, NUP192, NUP2, NUP53, NUP60, NUR1, NUS1, NVJ1, NYV1, OAC1, OCA2, OCA5,
OCA6, OCH1, OCT1, ODC1, ODC2, OLA1, OLE1, OLI1, OM14, OM45, OMS1, OPI10, OPI3, OPT1, OPT2, OPY1, OPY2, ORC2, ORC6, ORM1, ORM2, ORT1, OSH2, OSH7, OST1,
OST2, OST5, OSW1, OSW2, OSW7, OTU1, OTU2, OXA1, OXP1, OXR1, OYE2, OYE3, PAC1, PAC10, PAD1, PAF1, PAI3, PAM1, PAM16, PAM17, PAN1, PAN3, PAN6, PAP2, PAR32,
PAU18, PAU19, PAU21, PAU22, PAU7, PBA1, PBI2, PBN1, PBS2, PCF11, PCH2, PCI8, PCK1, PCL1, PCL2, PCL5, PCL7, PCL9, PCM1, PCP1, PCT1, PDC1, PDC6, PDE1, PDH1,
PDI1, PDR1, PDR10, PDR11, PDR12, PDR15, PDR16, PDR3, PDR5, PDR8, PDS5, PDX1, PEA2, PEP1, PEP4, PEP7, PEP8, PER33, PES4, PET100, PET111, PET117, PET122, PET123, PET127,
PET20, PET54, PET9, PEX1, PEX10, PEX11, PEX18, PEX2, PEX21, PEX22, PEX25, PEX27, PEX28, PEX30, PEX32, PEX5, PFK1, PFK2, PFK26, PFK27, PFS1, PFY1, PGA1, PGA2, PGC1,
PGI1, PGK1, PGM1, PGM2, PGU1, PHB1, PHD1, PHM6, PHM7, PHM8, PHO11, PHO12, PHO2, PHO3, PHO4, PHO5, PHO8, PHO84, PHO87, PHO89, PHO91, PHO92, PHR1, PIB1, PIC2,
PIG2, PIH1, PIL1, PIN2, PIN3, PIN4, PIR1, PIR3, PKC1, PKH1, PLB1, PLB2, PLB3, PLC1, PLM2, PMA1, PMA2, PMC1, PMD1, PMI40, PML1, PMP1, PMP2, PMP3, PMR1,
PMS1, PMT2, PMT3, PMT7, PNC1, PNO1, PNS1, POC4, POG1, POL1, POL3, POL30, POL32, POL4, POL5, POM33, POP1, POP3, POP6, POP7, POR1, POR2, POT1, POX1, PPA2,
PPM1, PPM2, PPN1, PPS1, PPT1, PPT2, PPZ1, PPZ2, PRB1, PRC1, PRD1, PRE1, PRE10, PRE3, PRE5, PRE6, PRE7, PRE8, PRK1, PRM1, PRM10, PRM15, PRM2, PRM4, PRM5,
PRM6, PRM7, PRM8, PRM9, PRP22, PRP40, PRP43, PRP46, PRP6, PRP8, PRR2, PRS1, PRS3, PRX1, PRY1, PRY2, PRY3, PSA1, PSD2, PSF1, PSF3, PSH1, PSO2, PSP2, PST1,
PST2, PTA1, PTC2, PTK1, PTK2, PTM1, PTP1, PTP3, PTR2, PTR3, PUB1, PUF2, PUF3, PUF6, PUG1, PUN1, PUP1, PUP2, PUP3, PUS1, PUS2, PUS4, PUT3, PUT4, PWP1,
PWP2, PXA1, PXL1, PXR1, PYC1, PYC2, PYK2, QCR6, QCR9, QDR2, QDR3, RAD1, RAD14, RAD16, RAD17, RAD2, RAD23, RAD27, RAD28, RAD4, RAD51, RAD53, RAD6, RAD7, RAP1,
RAS1, RAS2, RBA50, RBD2, RBG1, RBG2, RCE1, RCF1, RCF2, RCK1, RCK2, RCL1, RCN2, RCR1, RCR2, RDH54, RDI1, RDL1, RDL2, RDR1, RDS3, REA1, REB1, REC104, REC114,
REC8, REE1, REG1, REG2, REH1, REI1, RET1, REV1, REX2, REX3, REX4, RFA2, RFC4, RFC5, RFS1, RFU1, RGA2, RGD1, RGI1, RGI2, RGP1, RGS2, RHB1, RHO3, RHO4,
RHO5, RIB1, RIB2, RIB3, RIB4, RIM101, RIM11, RIM13, RIM15, RIM21, RIM4, RIM8, RIO1, RIO2, RIX1, RIX7, RKI1, RKR1, RLF2, RLP24, RLP7, RMD1, RME1, RMI1, RML2,
RMR1, RMT2, RNA1, RNH201, RNH203, RNR1, RNR2, RNR3, RNR4, RNT1, RNY1, ROD1, ROK1, ROM1, ROX1, RPA135, RPA14, RPA190, RPA34, RPA43, RPA49, RPB4, RPB7, RPB8, RPB9,
RPC19, RPC25, RPC34, RPF1, RPF2, RPG1, RPH1, RPI1, RPL10, RPL11A, RPL11B, RPL12A, RPL13B, RPL15B, RPL16A, RPL16B, RPL17A, RPL17B, RPL18A, RPL19A, RPL19B, RPL20A, RPL20B, RPL21A, RPL21B,
RPL22B, RPL24B, RPL25, RPL26A, RPL26B, RPL27B, RPL28, RPL29, RPL2A, RPL2B, RPL3, RPL31A, RPL31B, RPL33B, RPL34B, RPL36A, RPL36B, RPL37B, RPL41A, RPL42A, RPL42B, RPL43A, RPL43B, RPL4A, RPL4B,
RPL5, RPL6B, RPL7A, RPL7B, RPL8A, RPL8B, RPL9A, RPL9B, RPM2, RPN10, RPN11, RPN12, RPN14, RPN2, RPN3, RPN4, RPN7, RPN9, RPO21, RPO31, RPP0, RPP1B, RPP2A, RPP2B, RPR2,
RPS0A, RPS10A, RPS11A, RPS11B, RPS12, RPS13, RPS14A, RPS14B, RPS16A, RPS16B, RPS18B, RPS19A, RPS1A, RPS1B, RPS20, RPS21A, RPS21B, RPS22A, RPS22B, RPS23B, RPS24A, RPS25B, RPS26A, RPS26B, RPS27A,
RPS28B, RPS3, RPS31, RPS4A, RPS4B, RPS5, RPS6B, RPS7B, RPS8A, RPS8B, RPS9A, RPT2, RPT3, RPT5, RQC2, RRB1, RRG1, RRG7, RRI2, RRP12, RRP14, RRP15, RRP36, RRP42, RRP46,
RRP5, RRP7, RRP8, RRS1, RRT1, RRT12, RRT14, RRT15, RRT5, RRT6, RRT7, RRT8, RSA1, RSA3, RSA4, RSB1, RSC1, RSC9, RSF1, RSF2, RSM10, RSM18, RSM22, RSM26, RSM28,
RSM7, RSN1, RTA1, RTC2, RTC3, RTK1, RTN1, RTN2, RTS3, RTT10, RTT107, RTT109, RUP1, RVS161, SAC1, SAC6, SAC7, SAE3, SAF1, SAH1, SAL1, SAM1, SAM2, SAM3, SAM35,
SAM4, SAP155, SAP185, SAP30, SAP4, SAS10, SAT4, SBA1, SBE22, SBH2, SBP1, SCD5, SCD6, SCJ1, SCL1, SCM4, SCO1, SCP1, SCP160, SCS22, SCS3, SCS7, SCT1, SCW10, SCW11,
SCW4, SDA1, SDH1, SDH2, SDH3, SDH5, SDH6, SDL1, SDP1, SDS22, SDS23, SDS24, SEC14, SEC16, SEC17, SEC18, SEC21, SEC23, SEC24, SEC28, SEC31, SEC53, SEC7, SEC72, SEC9,
SED1, SED4, SED5, SEF1, SEG1, SEM1, SEN2, SEN34, SEO1, SER1, SER3, SER33, SES1, SET2, SFA1, SFC1, SFG1, SFH5, SFK1, SFM1, SFP1, SGA1, SGE1, SGF73, SGN1,
SGO1, SGS1, SGT2, SHB17, SHC1, SHE1, SHE10, SHH3, SHH4, SHM2, SHR5, SHU2, SHY1, SIA1, SIC1, SIL1, SIM1, SIP18, SIP2, SIP4, SIP5, SIS1, SIS2, SIT1, SIT4,
SIW14, SKG6, SKI6, SKM1, SKN1, SKN7, SKP1, SKS1, SLA1, SLA2, SLD2, SLF1, SLM4, SLM5, SLP1, SLT2, SLU7, SLZ1, SMA1, SMB1, SMC2, SMC3, SMC5, SMF1, SMF2,
SMF3, SMI1, SMK1, SML1, SMM1, SMP1, SMT3, SMX3, SNA2, SNA3, SNC2, SND1, SND3, SNF11, SNF3, SNF6, SNG1, SNM1, SNO1, SNO4, SNQ2, SNU71, SNX4, SNZ1, SNZ2,
SNZ3, SOD1, SOD2, SOF1, SOH1, SOK1, SOK2, SOL1, SOL2, SOL3, SOL4, SOR1, SPB1, SPC1, SPC105, SPC29, SPC34, SPC97, SPE2, SPG3, SPG4, SPG5, SPH1, SPI1, SPL2,
SPO11, SPO12, SPO19, SPO20, SPO22, SPO24, SPO7, SPO73, SPO75, SPP1, SPR1, SPR28, SPS100, SPS19, SPS22, SPT16, SPT2, SPT21, SPT4, SPT7, SPT8, SQT1, SRC1, SRD1, SRL1,
SRL4, SRO9, SRP1, SRP14, SRP68, SRS2, SRV2, SRX1, SSA1, SSA2, SSA3, SSA4, SSB1, SSB2, SSC1, SSD1, SSE1, SSE2, SSF1, SSH4, SSK1, SSK22, SSM4, SSN2, SSN3,
SSN8, SSO1, SSO2, SSP1, SSP120, SSP2, SST2, STB4, STD1, STE12, STE13, STE18, STE2, STE20, STE23, STE24, STE3, STE4, STE5, STE6, STF1, STF2, STI1, STL1, STM1,
STO1, STP2, STP22, STP3, STP4, STR3, STT4, STU2, SUB1, SUC2, SUE1, SUI1, SUI2, SUL1, SUL2, SUN4, SUR1, SUR2, SUR7, SUT1, SUT2, SVF1, SVL3, SVP26, SVS1,
SWA2, SWC3, SWI1, SWI3, SWI4, SWM1, SWR1, SWS2, SYG1, SYM1, SYO1, SYP1, TAD2, TAF3, TAF4, TAF7, TAH1, TAH11, TAH18, TAL1, TAM41, TAO3, TAR1, TAT1, TAT2,
TAZ1, TBF1, TBS1, TCB1, TCB2, TCM62, TCO89, TDA1, TDA10, TDA4, TDA6, TDH1, TDH2, TDH3, TEC1, TEF1, TEF4, TEM1, TEN1, TES1, TEX1, TFA1, TFA2, TFB2, TFB4,
TFC3, TFC7, TFC8, TFS1, TGL2, TGL3, TGL4, TGL5, THI11, THI12, THI13, THI2, THI20, THI21, THI4, THI5, THI6, THI7, THP3, THR1, TIF1, TIF34, TIF4631, TIM13, TIM17,
TIM21, TIM22, TIM23, TIM50, TIM9, TIP1, TIP20, TIP41, TIR1, TIR2, TIR3, TIS11, TKL1, TKL2, TLD1, TMA10, TMA108, TMA16, TMA17, TMA19, TMC1, TMN2, TNA1, TOA1, TOA2,
TOD6, TOF1, TOM1, TOM20, TOM40, TOM5, TOM6, TOM70, TOM71, TOP3, TOR1, TOS1, TOS2, TOS4, TOS6, TOS8, TPA1, TPD3, TPI1, TPK1, TPK2, TPO1, TPO2, TPO3, TPO4,
TPS1, TPS2, TPS3, TRE2, TRM1, TRM11, TRM112, TRM12, TRM13, TRM2, TRM5, TRM8, TRM82, TRP1, TRP2, TRP3, TRP4, TRR1, TRS31, TRX1, TRX2, TRX3, TRZ1, TSA1, TSA2,
TSL1, TSR1, TSR2, TSR4, TTI2, TUB4, TUF1, TUL1, TUP1, TVP15, TVP23, TY1A-A, TY1A-BL, TY1A-DR1, TY1A-DR2, TY1A-ER1, TY1A-ER2, TY1A-H, TY1A-JR1, TY1A-JR2, TY1A-ML2, TY1A-MR1, TY1A-MR2, TY1A-NL2, TY1B-DR1,
TY1B-DR3, TY1B-DR4, TY1B-ER1, TY1B-ER2, TY1B-H, TY1B-JR1, TY1B-JR2, TY1B-LR1, TY1B-LR2, TY1B-ML1, TY1B-PR1, TY2A-OR2, TY4A-H, TY5A, TYE7, TYR1, TYW1, TYW3, UBA1, UBA2, UBA4, UBC13, UBC4, UBC5, UBC6,
UBC8, UBC9, UBI4, UBP1, UBP10, UBP14, UBP15, UBP2, UBP8, UBP9, UBS1, UBX3, UBX4, UBX5, UBX6, UFD1, UFO1, UGA1, UGA2, UGA3, UGA4, UGP1, UGX2, UIP3, UIP4,
UIP5, ULA1, ULI1, UME6, UMP1, UPF3, UPS1, UPS2, UPS3, URA1, URA10, URA2, URA3, URA4, URA6, URA7, URA8, URH1, USA1, USV1, UTH1, UTP10, UTP11, UTP13, UTP14,
UTP18, UTP20, UTP21, UTP22, UTP23, UTP25, UTP4, UTP6, UTP8, UTP9, UTR1, UTR2, UTR5, VBA5, VEL1, VFA1, VHR1, VHR2, VHS1, VHS2, VHT1, VID22, VID24, VIK1, VMA13,
VMA3, VMA6, VMA8, VMA9, VMR1, VMS1, VPH1, VPH2, VPS1, VPS13, VPS15, VPS25, VPS27, VPS29, VPS30, VPS33, VPS36, VPS52, VPS53, VPS54, VPS55, VPS60, VPS64, VPS70, VPS71,
VPS73, VPS8, VRG4, VTA1, VTC1, VTC2, VTC3, VTH1, VTH2, VTI1, VTS1, WHI2, WHI5, WSC2, WSC4, WTM1, WTM2, WWM1, XBP1, XDJ1, XKS1, XYL2, YAF9, YAH1, YAK1,
YAP1, YAP1801, YAP1802, YAP3, YAP5, YAP6, YAP7, YAR1, YAT1, YAT2, YBP1, YBT1, YCF1, YCH1, YCK1, YCK2, YCK3, YCP4, YCS4, YCT1, YDC1, YDJ1, YEF3, YEH1, YET1,
YET2, YGK3, YGP1, YHB1, YHC1, YHC3, YHK8, YHM2, YHP1, YIH1, YIM1, YIP3, YJU2, YJU3, YKE4, YKU70, YMC2, YME2, YML6, YMR1, YNG1, YOP1, YOR1, YOX1, YPC1,
YPD1, YPI1, YPK2, YPK9, YPP1, YPQ2, YPS1, YPS3, YPS5, YPS6, YPS7, YPT53, YRA1, YRB1, YRB2, YRF1-1, YRF1-3, YRF1-5, YRF1-6, YRF1-7, YRF1-8, YRO2, YSA1, YSC84, YSH1,
YSP2, YSR3, YSY6, YTA7, YTM1, YTP1, YVC1, ZEO1, ZIP1, ZPR1, ZPS1, ZRC1, ZRG8, ZRT1, ZTA1, ZUO1, ZWF1
